PRPSAP2
Homo sapiens, Enrichr library BioPlex 2017

Set type: proteins that physically interact with the named protein or belong to its complex
Resource: http://bioplex.hms.harvard.edu/

Genes (13):
CCNB1, DOCK7, FNTB, GALNT16, IVNS1ABP, LZTR1, NAPG, PRKAR1B, PRPS1, PRPS1L1, PRPS2, PRPSAP1, VTI1B
